# positive regulation of plasminogen activation

Organism: Homo sapiens
Source: Harmonizome dataset GO Biological Process Annotations 2023
Set type: biological process
Association: gene-biological process associations from curated gene annotations
Measurement: association by literature curation

Any process that increases the rate, frequency or extent of plasminogen activation. Plasminogen activation is the process in which plasminogen is processed to plasmin. (Gene Ontology, GO_0010756)

Genes (8):
S100A10, HPN, CLEC3B, MELTF, ANXA2, PLGRKT, ENO1, F12

Link: http://amigo.geneontology.org/amigo/term/GO_0010756
